Organism: Mus musculus
Source: Alliance of Genome Resources curated wild-type expression
Aspect: anatomical structure

Genes expressed here (324):
- Slc46a1: (TS28, RT-PCR) PMID:23904512
- Brd4: (TS28, immunohistochemistry) PMID:25146928
- Dppa5a: (TS28, immunohistochemistry) PMID:16872451; (TS28, RNA in situ) PMID:16872451
- Sycp1: (TS24, immunohistochemistry) PMID:10794082
- Cdh1 (cadherin 1): (TS28, immunohistochemistry) PMID:31322925
- H2az1: (TS28, RT-PCR) PMID:28663368; (TS28, RT-PCR) PMID:23677982; 1 more
- Gng3: (TS28, RT-PCR) PMID:8858601
- Rad50: (TS28, RT-PCR) PMID:36178098; (TS28, western) PMID:36178098
- Kpnb1: (TS28, RT-PCR) PMID:26399853; (TS28, western) PMID:26399853; 1 more
- Hmgcr: (TS28, RT-PCR) PMID:29158485
- Gdf9: (TS28, RT-PCR) PMID:18753614; (TS28, RT-PCR) PMID:19439730; 2 more
- Pkmyt1: (TS28, RT-PCR) PMID:21454751
- Ppan: (TS28, RT-PCR) PMID:35554497
- Rbbp4: (TS28, immunohistochemistry) PMID:25788661; (TS28, RT-PCR) PMID:25788661
- Usp3: (TS28, RT-PCR) PMID:35640597
- Oas1e: (TS28, RT-PCR) PMID:31322925
- Usp16: (TS28, immunohistochemistry) PMID:35640597; (TS28, western) PMID:35640597; 1 more
- Oog1: (TS28, RT-PCR) PMID:16580637
- Cdc20: (TS28, western) PMID:16456547; (TS28, western) PMID:36178098; 1 more
- Gng5: (TS28, RT-PCR) PMID:8858601
- Bcl2l10: (TS28, western) PMID:19439730; (TS28, RT-PCR) PMID:19439730
- Igf2bp2: (TS28, immunohistochemistry) PMID:31406667; (TS28, RT-PCR) PMID:31406667; 1 more
- Lamc1: (TS28, RT-PCR) PMID:8722691
- Mob4: (TS28, RT-PCR) PMID:7545925
- Trp53: (TS28, immunohistochemistry) PMID:34267371; (TS28, northern) PMID:9771644
- Ccna2: (TS28, western) PMID:10864467; (TS28, RT-PCR) PMID:35104175; 1 more
- Rab11a: (TS28, RT-PCR) PMID:29158485
- Kcnh2: (TS28, immunohistochemistry) PMID:14668215
- Rab5b: (TS28, RT-PCR) PMID:29158485
- Dctn2: (TS28, western) PMID:16123238
- Melk: (TS28, RNA in situ) PMID:10417823; (TS28, immunohistochemistry) PMID:10417823
- Rbbp7: (TS28, immunohistochemistry) PMID:24317350; (TS28, RT-PCR) PMID:24317350; 1 more
- Rb1cc1: (TS28, RT-PCR) PMID:37669129
- Padi4: (TS28, immunohistochemistry) PMID:27929094
- Eif4e2: (TS28, RT-PCR) PMID:7545925
- Cpeb3: (TS28, western) PMID:38786074
- Tdrd9: (TS28, RT-PCR) PMID:36178098
- Clasp2: (TS28, RT-PCR) PMID:16123238; (TS28, western) PMID:16123238; 1 more
- Wdr1: (TS28, western) PMID:27994054; (TS28, RT-PCR) PMID:27994054
- Sin3a: (TS28, RT-PCR) PMID:26353893; (TS28, immunohistochemistry) PMID:26353893; 1 more
- Acvr2a: (TS28, northern) PMID:7748787
- Rif1: (TS28, immunohistochemistry) PMID:15042697; (TS25, immunohistochemistry) PMID:15042697; 1 more
- Tbpl1: (TS28, RT-PCR) PMID:16412700
- Tbpl2: (TS28, western) PMID:17641088; (TS28, RT-PCR) PMID:16412700
- Kpna1: (TS28, immunohistochemistry) PMID:26399853; (TS28, RT-PCR) PMID:26399853; 1 more
- Tcea3 (transcription elongation factor A (SII), 3): (TS28, immunohistochemistry) PMID:23169579
- Pthlh: (TS28, RT-PCR) PMID:22808183
- Foxo4: (TS28, immunohistochemistry) PMID:25929834
- Sebox: (TS28, RNA in situ) PMID:10922053; (TS28, RT-PCR) PMID:18753614
- Gcna: (TS26, immunohistochemistry) PMID:8200475; (TS28, immunohistochemistry) PMID:15042697; 1 more
- Bad: (TS28, northern) PMID:9771644
- Nlrp9b: (TS28, western) PMID:26411641; (TS28, RT-PCR) PMID:32399794
- Rtcb: (TS28, western) PMID:36178098; (TS28, RT-PCR) PMID:36178098; 1 more
- Slc9a1: (TS28, RT-PCR) PMID:23677982
- Ddx4: (TS28, immunohistochemistry) PMID:17641088
- Slc6a9: (TS28, RT-PCR)
- Slc9a3: (TS28, RT-PCR) PMID:23677982
- Ddb1 (damage specific DNA binding protein 1): (TS28, western) PMID:30111536
- n-R5-8s1: (TS28, RT-PCR) PMID:35554497
- Zbed3: (TS28, immunohistochemistry) PMID:31575650; (TS28, western) PMID:31575650
- Obox5: (TS28, immunohistochemistry) PMID:37459895
- Ccnb2: (TS28, RNA in situ) PMID:8375336
- Spag1: (TS28, immunohistochemistry) PMID:27053660
- Padi2: (TS28, immunohistochemistry) PMID:27929094
- Acvr2b: (TS28, northern) PMID:7748787
- Tbp: (TS28, RT-PCR) PMID:16412700
- Cnot7: (TS28, RT-PCR) PMID:31777931
- Ftdc2: (TS28, RT-PCR) PMID:31322925
- Ndufa13 (NADH:ubiquinone oxidoreductase subunit A13): (TS28, RT-PCR) PMID:25561158; (TS28, western) PMID:25561158
- Obox7: (TS28, RT-PCR) PMID:31777931
- Khdrbs1: (TS28, western) PMID:18321792; (TS28, RT-PCR) PMID:18321792
- Obox6: (TS28, immunohistochemistry) PMID:37459895
- Fzr1: (TS28, western) PMID:16456547; (TS28, RT-PCR) PMID:16456547
- Surf6: (TS28, RT-PCR) PMID:16855206; (TS28, immunohistochemistry) PMID:16855206
- Fbxo43 (F-box protein 43): (TS28, RT-PCR) PMID:16456547
- Lamb1: (TS28, RT-PCR) PMID:8722691
- Slc6a4: (TS28, RT-PCR) PMID:15858217
- Pls3: (TS28, immunohistochemistry) PMID:2686960
- H2ac1: (TS28, immunohistochemistry) PMID:24506885
- Smn1 (survival motor neuron 1): (TS28, western) PMID:35848514; (TS28, immunohistochemistry) PMID:35848514
- Pla2g4c: (TS28, RT-PCR) PMID:15950603; (TS28, western) PMID:15950603
- Sycp2: (TS27, immunohistochemistry) PMID:26362258; (TS26, immunohistochemistry) PMID:26362258
- Slc9a4: (TS28, RT-PCR) PMID:23677982
- Xlr: (TS25, immunohistochemistry) PMID:12390899; (TS26, immunohistochemistry) PMID:12390899
- Tle6: (TS28, western) PMID:31575650; (TS28, western) PMID:18804437; 2 more
- Gnas: (TS28, RT-PCR) PMID:8858601
- Gpr68: (TS28, RT-PCR) PMID:26160904
- Actb: (TS28, RT-PCR) PMID:37669129; (TS28, western) PMID:21778137
- Exosc3: (TS28, RT-PCR) PMID:37889087
- Bcl2l2: (TS28, northern) PMID:9771644
- Kpna3: (TS28, immunohistochemistry) PMID:26399853; (TS28, western) PMID:26399853; 1 more
- Top6bl: (TS28, RT-PCR) PMID:30388401
- Rap1a: (TS28, RT-PCR) PMID:7545925
- Sqstm1: (TS28, RT-PCR) PMID:29158485
- Cdk9: (TS28, immunohistochemistry) PMID:21639898
- Mta2: (TS28, RT-PCR) PMID:20720167; (TS28, western) PMID:20720167; 1 more
- Kpna2: (TS28, immunohistochemistry) PMID:26399853; (TS28, RT-PCR) PMID:26399853; 1 more
- Cdc25b: (TS28, western) PMID:36178098
- Exosc8: (TS28, RT-PCR) PMID:37669129
- Bhmt (betaine-homocysteine methyltransferase): (TS28, RT-PCR) PMID:22847001
- Ociad1: (TS28, RT-PCR) PMID:37669129
- Lclat1: (TS28, RNA in situ) PMID:20503378
- Ilf2: (TS28, RT-PCR) PMID:31406667
- Gna12: (TS28, RT-PCR) PMID:8858601
- Gtf2a1: (TS28, RT-PCR) PMID:16412700
- Pabpc2: (TS28, RT-PCR) PMID:9883581
- Ccnb1: (TS28, RT-PCR) PMID:30302808; (TS28, RNA in situ) PMID:37889087; 2 more
- Rbm38: (TS28, RT-PCR) PMID:31777931
- Gnai3 (G protein subunit alpha i3): (TS28, RT-PCR) PMID:8858601
- AA536875: (TS28, RT-PCR) PMID:31777931
- Cpeb1: (TS28, immunohistochemistry) PMID:20668163
- Rec114: (TS28, RT-PCR) PMID:30388401
- Kit: (TS25, RNA in situ) PMID:1713863
- Itgb1: (TS28, northern) PMID:9359872
- Gnai1: (TS28, immunohistochemistry) PMID:26062014; (TS28, RT-PCR) PMID:8858601
- H3f3a (H3.3 histone A): (TS28, knock-in reporter) PMID:10556297
- Lnx2: (TS28, RT-PCR) PMID:36674899
- Gna11: (TS28, RT-PCR) PMID:8858601
- Npm2: (TS28, immunohistochemistry) PMID:17044029; (TS28, western) PMID:17044029; 1 more
- Cnih1: (TS28, northern) PMID:10022955; (TS28, RT-PCR) PMID:10022955; 1 more
- Trim24: (TS28, RT-PCR) PMID:16880268; (TS28, immunohistochemistry) PMID:16880268
- Yap1: (TS28, immunohistochemistry) PMID:26985001; (TS28, RT-PCR) PMID:26985001; 2 more
- Mzt1: (TS28, RT-PCR) PMID:37889087
- Hspa9: (TS28, RT-PCR) PMID:37669129
- Pou5f1: (TS28, western) PMID:35848514; (TS27, immunohistochemistry) PMID:9507072; 2 more
- Ppia: (TS28, RT-PCR) PMID:28663368; (TS28, RT-PCR) PMID:37669129
- Khdc1b: (TS28, RNA in situ) PMID:20668163; (TS28, RT-PCR) PMID:20668163; 1 more
- Obox3: (TS28, immunohistochemistry) PMID:37459895
- Nlrp4c: (TS28, RT-PCR) PMID:15590904
- Slc19a1: (TS28, RT-PCR) PMID:23904512
- Foxo3: (TS28, immunohistochemistry) PMID:25929834
- Hmgb3: (TS28, RT-PCR) PMID:37669129
- Omt2b: (TS28, northern) PMID:8608859; (TS28, RT-PCR) PMID:8608859; 1 more
- Bcl2: (TS28, northern) PMID:9771644
- Ca9: (TS28, RT-PCR) PMID:31777931
- Supt6: (TS28, RT-PCR) PMID:30846735; (TS28, immunohistochemistry) PMID:30846735; 1 more
- Nlrp14: (TS28, RNA in situ) PMID:15590904; (TS28, RT-PCR) PMID:41680151; 1 more
- Mrps18a: (TS28, RT-PCR) PMID:37889087
- Dnmt1: (TS28, immunohistochemistry) PMID:29027601; (TS28, immunohistochemistry) PMID:11290321; 4 more
- Mat2b: (TS28, western) PMID:30265288; (TS28, immunohistochemistry) PMID:32046373; 3 more
- Xbp1: (TS28, immunohistochemistry) PMID:22808162
- Sycp2l (synaptonemal complex protein 2-like): (TS27, immunohistochemistry) PMID:26362258; (TS28, immunohistochemistry) PMID:26362258
- Gnaz: (TS28, RT-PCR) PMID:8858601
- Ubl5: (TS28, RT-PCR) PMID:37669129
- Pls1: (TS28, immunohistochemistry) PMID:2686960
- Nlrp4e: (TS28, RT-PCR) PMID:23708922
- Rab7: (TS28, RT-PCR) PMID:29158485
- Ascl2: (TS28, RT-PCR) PMID:9622625
- Rn18s: (TS28, RT-PCR) PMID:35554497
- Mark2: (TS28, RT-PCR) PMID:16123238; (TS28, western) PMID:16123238; 1 more
- Slc16a7: (TS28, RT-PCR) PMID:12056458
- Mbd1: (TS28, RT-PCR) PMID:36178098
- Tut7: (TS28, RT-PCR) PMID:31777931
- Nup88: (TS28, RT-PCR) PMID:7545925
- Gas6: (TS28, RT-PCR) PMID:21850267
- Gna14: (TS28, RT-PCR) PMID:8858601
- Lamp1: (TS28, RT-PCR) PMID:29158485
- Gng2: (TS28, RT-PCR) PMID:8858601
- Tfeb: (TS28, RT-PCR) PMID:29158485
- Slc16a3: (TS28, RT-PCR) PMID:12056458
- Gtsf1: (TS28, RNA in situ) PMID:17919994
- Mysm1: (TS28, RT-PCR) PMID:35640597
- Bsg: (TS28, RT-PCR) PMID:12056458
- Padi6: (TS28, western) PMID:20830304; (TS28, immunohistochemistry) PMID:20830304
- Nanos1: (TS28, RNA in situ) PMID:12834871; (TS28, RT-PCR) PMID:12834871
- Khdc1a: (TS28, immunohistochemistry) PMID:20668163; (TS28, RNA in situ) PMID:20668163; 2 more
- Orai1: (TS28, immunohistochemistry) PMID:22053056; (TS28, RT-PCR) PMID:22053056; 1 more
- Gapdh: (TS28, RT-PCR) PMID:37669129
- Ddx6: (TS28, RT-PCR) PMID:9883581; (TS28, northern) PMID:9883581
- Srsf2: (TS28, immunohistochemistry) PMID:25896510
- Khdrbs2: (TS28, RT-PCR) PMID:18321792
- Ltv1: (TS28, RT-PCR) PMID:7545925
- Cdc42: (TS28, RT-PCR) PMID:17154294; (TS28, immunohistochemistry) PMID:17154294
- Mapk1: (TS28, western) PMID:22053056; (TS28, western) PMID:30111536
- Bcas2: (TS28, western) PMID:26428007; (TS28, western) PMID:41680151; 2 more
- Bax: (TS28, northern) PMID:9771644
- Prdx2: (TS28, immunohistochemistry) PMID:19899112; (TS28, RT-PCR) PMID:19899112
- Dux: (TS28, RT-PCR) PMID:31777931
- Lcp1: (TS28, immunohistochemistry) PMID:2686960
- Ddx3x: (TS28, immunohistochemistry) PMID:25050112
- Tead4: (TS28, RT-PCR) PMID:31777931
- Fbxo5: (TS28, RT-PCR) PMID:16456547
- Foxh1: (TS28, immunohistochemistry) PMID:27432806
- Eomes: (TS28, immunohistochemistry) PMID:15880683
- Padi1 (peptidyl arginine deiminase, type I): (TS28, immunohistochemistry) PMID:27929094
- H2ax: (TS27, immunohistochemistry) PMID:23090997; (TS28, RT-PCR) PMID:35104175; 1 more
- n-R5s28: (TS28, RT-PCR) PMID:35554497
- Ldhb: (TS28, RT-PCR) PMID:16582413; (TS28, RT-PCR) PMID:35104175
- Slc18a2: (TS28, immunohistochemistry) PMID:39684667
- Wee2: (TS28, RT-PCR) PMID:21454751; (TS28, western) PMID:21454751
- Mta1 (metastasis associated 1): (TS28, RT-PCR) PMID:20720167; (TS28, immunohistochemistry) PMID:20720167; 1 more
- Bmp6: (TS28, northern) PMID:2481605
- Gnb4 (guanine nucleotide binding protein (G protein), beta 4): (TS28, RT-PCR) PMID:8858601
- Stim1: (TS28, RT-PCR) PMID:22053056; (TS28, western) PMID:22053056
- Cd320: (TS28, RT-PCR) PMID:37669129
- Lepr: (TS28, RT-PCR) PMID:35104175
- Ldhc: (TS28, immunohistochemistry) PMID:16582413; (TS28, RT-PCR) PMID:16582413; 1 more
- Gnb2: (TS28, RT-PCR) PMID:8858601
- Mat2a: (TS28, immunohistochemistry) PMID:30265288
- Nlrp5: (TS28, immunohistochemistry) PMID:31575650; (TS28, immunohistochemistry) PMID:20830304; 5 more
- Ss18l1: (TS28, immunohistochemistry) PMID:26362258; (TS27, immunohistochemistry) PMID:26362258
- Bmp15: (TS28, RT-PCR) PMID:30302808; (TS28, RT-PCR) PMID:35104175
- Rnf2: (TS28, western) PMID:35640597; (TS28, immunohistochemistry) PMID:35640597
- Usp12: (TS28, RT-PCR) PMID:35640597
- Cnot6: (TS28, RT-PCR) PMID:30478191
- Chd1: (TS28, immunohistochemistry) PMID:25480920
- Gm11545: (TS28, immunohistochemistry) PMID:31322925; (TS28, RT-PCR) PMID:31322925
- Syce1: (TS25, western) PMID:21690297
- Zrsr2-ps1: (TS28, RT-PCR) PMID:7729597
- Nlrp4g: (TS28, RT-PCR) PMID:23751860; (TS28, western) PMID:23751860
- Erh: (TS28, RT-PCR) PMID:7545925
- Ccnt1: (TS28, immunohistochemistry) PMID:21639898
- Cdk1: (TS28, immunohistochemistry) PMID:36178098; (TS28, western) PMID:16456547; 1 more
- Gnai2: (TS28, immunohistochemistry) PMID:26062014; (TS28, RT-PCR) PMID:8858601
- Lama1: (TS28, RT-PCR) PMID:8722691
- Polr2f: (TS28, RT-PCR) PMID:37669129
- Gpsm2: (TS28, immunohistochemistry) PMID:26062014
- Hnrnpm: (TS28, western) PMID:41680151
- Gng7: (TS28, RT-PCR) PMID:8858601
- H1f8: (TS28, RT-PCR) PMID:21850267; (TS28, RT-PCR) PMID:35104175
- Foxg1: (TS28, immunohistochemistry) PMID:37536505
- Znhit1: (TS28, immunohistochemistry) PMID:42083516
- Ybx2: (TS28, immunohistochemistry) PMID:11566752; (TS28, RT-PCR) PMID:11566752; 1 more
- Dazl: (TS24, immunohistochemistry) PMID:9288969
- Dcaf13: (TS28, western) PMID:30111536
- Dnmt3b: (TS28, immunohistochemistry) PMID:29027601; (TS28, western) PMID:36178098; 1 more
- Wdr43: (TS28, RT-PCR) PMID:37669129
- Exoc7: (TS28, RT-PCR) PMID:29158485
- Mta3: (TS28, RT-PCR) PMID:20720167; (TS28, immunohistochemistry) PMID:20720167; 1 more
- Zar1: (TS28, western) PMID:35640597
- Gnaq: (TS28, RT-PCR) PMID:8858601
- Gnb5: (TS28, RT-PCR) PMID:8858601
- Ftdc1: (TS28, RT-PCR) PMID:31322925
- Htr1d (5-hydroxytryptamine (serotonin) receptor 1D): (TS28, immunohistochemistry) PMID:39684667
- Med13l: (TS28, immunohistochemistry) PMID:29325037
- Ric8a: (TS28, immunohistochemistry) PMID:26062014
- Nlrp4f (NLR family, pyrin domain containing 4F): (TS28, immunohistochemistry) PMID:31575650; (TS28, western) PMID:31575650; 1 more
- Eif4enif1: (TS28, western) PMID:16343815
- Slc16a1: (TS28, RT-PCR) PMID:12056458
- Eif1a: (TS28, immunohistochemistry) PMID:34405343
- Kpna7: (TS28, RT-PCR) PMID:26399853
- Meikin: (TS28, RT-PCR) PMID:41680151
- Rgs2: (TS28, western) PMID:26160904; (TS28, RT-PCR) PMID:26160904
- Aym1: (TS28, immunohistochemistry) PMID:15531368; (TS25, immunohistochemistry) PMID:15531368
- Med13: (TS28, RT-PCR) PMID:29325037; (TS28, immunohistochemistry) PMID:29325037
- Nlrp2: (TS28, western) PMID:22295082; (TS28, immunohistochemistry) PMID:22295082
- Dnmt3a: (TS28, RT-PCR) PMID:36178098; (TS28, western) PMID:36178098; 1 more
- Pan2 (PAN2 poly(A) specific ribonuclease subunit): (TS28, RT-PCR) PMID:31777931
- Gna13: (TS28, RT-PCR) PMID:8858601
- Htr7: (TS28, immunohistochemistry) PMID:39684667
- Htr1b: (TS28, immunohistochemistry) PMID:39684667
- Npm1: (TS28, immunohistochemistry) PMID:24506885; (TS28, immunohistochemistry) PMID:23172912; 1 more
- Bcl2l1: (TS28, northern) PMID:9771644
- Siah2: (TS28, RNA in situ) PMID:7895278
- Obox2: (TS28, immunohistochemistry) PMID:37459895
- Abcb1b: (TS28, immunohistochemistry) PMID:7903262
- Aire: (TS28, immunohistochemistry) PMID:22540148
- Dnm2: (TS28, RT-PCR) PMID:29158485
- Vrk1: (TS28, RT-PCR) PMID:41680151
- Sox2: (TS28, RT-PCR) PMID:21543769; (TS28, immunohistochemistry) PMID:21543769
- Nobox: (TS28, RT-PCR) PMID:35104175
- Actg1: (TS28, western) PMID:21778137
- Lmna: (TS28, immunohistochemistry) PMID:36178098
- Mcm7 (minichromosome maintenance complex component 7): (TS28, RT-PCR) PMID:37669129
- Zar1l: (TS28, RT-PCR) PMID:41680151
- Plat (plasminogen activator, tissue): (TS28, RT-PCR) PMID:35104175
- Chdh: (TS28, RT-PCR) PMID:28663368; (TS28, western) PMID:28663368
- Exoc5: (TS28, RT-PCR) PMID:29158485
- Setdb1: (TS28, western) PMID:22504302
- Cnot6l: (TS28, RT-PCR) PMID:30478191
- Hspb1: (TS28, RT-PCR) PMID:11774370
- Lin28a: (TS28, immunohistochemistry) PMID:23172912; (TS28, immunohistochemistry) PMID:22540148
- Mos: (TS28, RT-PCR) PMID:35104175
- Numa1: (TS28, immunohistochemistry) PMID:26062014
- Tnks2: (TS28, RT-PCR) PMID:32442396
- Pold2: (TS28, immunohistochemistry) PMID:36528861; (TS28, RT-PCR) PMID:36528861
- Dppa3: (TS28, immunohistochemistry) PMID:11900980; (TS28, RT-PCR) PMID:29158485; 1 more
- Bap1 (Brca1 associated protein 1): (TS28, western) PMID:41851118
- Gpcpd1: (TS28, RT-PCR) PMID:7545925
- Foxo1 (forkhead box O1): (TS28, immunohistochemistry) PMID:25929834
- Xpo1: (TS28, RT-PCR) PMID:26399853; (TS28, western) PMID:26399853; 1 more
- Gtf2a1l (general transcription factor IIA, 1-like): (TS28, RT-PCR) PMID:16412700
- Ralgds: (TS28, RT-PCR) PMID:16580637
- H2bc1: (TS28, immunohistochemistry) PMID:24506885
- Pabpc1l: (TS28, RT-PCR) PMID:15630085; (TS28, immunohistochemistry) PMID:30302808
- Gnb1: (TS28, RT-PCR) PMID:8858601
- Vps26a: (TS28, RNA in situ) PMID:1638986
- Usp22: (TS28, RT-PCR) PMID:35640597
- Hmgb1: (TS28, RT-PCR) PMID:9767109
- Zscan4c: (TS28, RT-PCR) PMID:31777931
- Usp21: (TS28, RT-PCR) PMID:35640597
- Btg4: (TS28, western) PMID:35640597; (TS28, RT-PCR) PMID:31777931; 1 more
- Fgfr2: (TS28, RT-PCR) PMID:35104175
- Hprt1: (TS28, RT-PCR) PMID:35104175
- Anp32b: (TS28, RT-PCR) PMID:37669129
- Tnks: (TS28, western) PMID:32442396; (TS28, RT-PCR) PMID:32442396
- Ybx1: (TS28, RT-PCR) PMID:9883581; (TS28, northern) PMID:9883581
- Obox1: (TS28, immunohistochemistry) PMID:37459895
- Pdcd4: (TS28, northern) PMID:9771644
- Taf1d: (TS28, RT-PCR) PMID:37669129
- Bicc1: (TS28, RNA in situ) PMID:11231089
- Pabpc1: (TS28, RT-PCR) PMID:9883581; (TS28, RT-PCR) PMID:30302808; 3 more
- Lamtor1: (TS28, RT-PCR) PMID:29510224; (TS28, immunohistochemistry) PMID:29510224
- Ipo5: (TS28, immunohistochemistry) PMID:26399853; (TS28, western) PMID:26399853; 1 more
- Kpna6: (TS28, immunohistochemistry) PMID:26399853; (TS28, RT-PCR) PMID:26399853; 1 more
- Tgm2: (TS28, RT-PCR) PMID:8858601; (TS28, northern) PMID:9771644
- Rps6: (TS28, western) PMID:18599511
- Sycp3: (TS26, immunohistochemistry) PMID:10794082; (TS25, immunohistochemistry) PMID:21690297; 3 more
- Tut4: (TS28, RT-PCR) PMID:31777931
- Gnat2: (TS28, RT-PCR) PMID:8858601
- Srd5a3: (TS28, RT-PCR) PMID:31777931
- Mapk3: (TS28, western) PMID:22053056; (TS28, western) PMID:30111536
- Snrpg: (TS28, RT-PCR) PMID:37669129
- Lsm14b: (TS28, RT-PCR) PMID:37889087; (TS28, western) PMID:37889087
- Htr2b: (TS28, immunohistochemistry) PMID:39684667
- Omt2a: (TS28, RT-PCR) PMID:8608859; (TS28, northern) PMID:8608859
- Pabpn1l: (TS28, RT-PCR) PMID:37889087; (TS28, RT-PCR) PMID:38057116
- Marf1: (TS28, RT-PCR) PMID:23090997; (TS27, RT-PCR) PMID:23090997; 2 more
- Gnao1: (TS28, RT-PCR) PMID:8858601
- Lamp2: (TS28, RT-PCR) PMID:29158485
- Padi3 (peptidyl arginine deiminase, type III): (TS28, immunohistochemistry) PMID:27929094
- Iws1: (TS28, RNA in situ) PMID:30846735; (TS28, RT-PCR) PMID:30846735; 1 more
- Fdft1: (TS28, RT-PCR) PMID:29158485
- Ooep: (TS28, RT-PCR) PMID:18804437; (TS28, western) PMID:31575650; 1 more

Further genes annotated to more specific terms (26):
Cyp51 Rac1 Figla Nr5a2 Elavl2 Tbx4 Npm3 Rpusd4 Smchd1 Tnc Lhx8 Pard6a Bnc1 Ncoa2 Lbx2 Mageb4 Tgfbr3 Folr1 Stat3 Ccm2 Chtf18 Nr6a1 Stc1 Hoxd1 Espl1
Rab23

Structure: primary oocyte
Identifier: EMAPA:35705
Parent terms: is a oocyte
Child terms with annotated genes: oocyte of primary follicle (39); oocyte of primordial follicle (30)
